RISC-loading complex
Canis lupus familiaris, Gene Ontology annotations

A trimeric protein complex required for the formation of a mature RNA-induced silencing complex (RISC). In humans the complex is composed of the endonuclease Dicer (DICER1), TRBP (TARBP2) and the Argonaute protein Ago2 (EIF2C2/AGO2). Within the complex, Dicer and TRBP are required to process precursor miRNAs (pre-miRNAs) to mature miRNAs and then load them onto Ago2. Ago2 bound to the mature miRNA constitutes the minimal RISC and may subsequently dissociate from Dicer and TRBP. This complex has endoribonuclease activity.

Identifier: GO:0070578
Synonyms: microRNA loading complex; miRLC
Parent terms: is a endoribonuclease complex
Aspect: cellular component
Evidence codes: IBA biological aspect of ancestor; IEA electronic annotation

Genes annotated directly (2):
- PRKRA (protein activator of interferon induced protein kinase EIF2AK2): part of, IBA; IEA
- TARBP2 (TARBP2 subunit of RISC loading complex): part of, IEA; IBA

Genes annotated directly: part of, IEA (5):
AGO1, DICER1, AGO2, DHX9, A0A8I3MZW6
